phosphatidylcholine transporter activity
Homo sapiens, Harmonizome dataset GO Molecular Function Annotations 2023

Enables the directed movement of phosphatidylcholine into, out of or within a cell, or between cells. Phosphatidylcholine refers to a class of glycerophospholipids in which the phosphatidyl group is esterified to the hydroxyl group of choline. (Gene Ontology, GO_0008525)

Link: http://amigo.geneontology.org/amigo/term/GO:0008525
Set type: molecular function
Association: gene-molecular function associations from curated gene annotations
Measurement: association by literature curation

Genes (18):
- ABCA3 (ATP binding cassette subfamily A member 3)
- PITPNB (phosphatidylinositol transfer protein beta)
- ABCB1 (ATP binding cassette subfamily B member 1)
- PITPNC1 (phosphatidylinositol transfer protein cytoplasmic 1)
- ATP8B2 (ATPase phospholipid transporting 8B2)
- ATP10A (ATPase phospholipid transporting 10A (putative))
- PITPNM1 (phosphatidylinositol transfer protein membrane associated 1)
- PLTP (phospholipid transfer protein)
- PITPNM2 (phosphatidylinositol transfer protein membrane associated 2)
- ABCA1 (ATP binding cassette subfamily A member 1)
- ABCB4 (ATP binding cassette subfamily B member 4)
- ABCG1 (ATP binding cassette subfamily G member 1)
- MTTP (microsomal triglyceride transfer protein)
- PITPNA (phosphatidylinositol transfer protein alpha)
- ATP10B (ATPase phospholipid transporting 10B (putative))
- PCTP (phosphatidylcholine transfer protein)
- ATP8B1 (ATPase phospholipid transporting 8B1)
- ABCA7 (ATP binding cassette subfamily A member 7)
